# Variola virus hypothetical protein (gene: A18R)

Organism: Homo sapiens
Source: Enrichr library Virus-Host PPI P-HIPSTer 2020
Set type: human proteins that interact, or are predicted to interact, with a virus or viral protein
Resource: http://phipster.org/

Genes (33):
- ARRB2 (arrestin beta 2)
- ATM (ATM serine/threonine kinase)
- BAIAP2L2 (BAR/IMD domain containing adaptor protein 2 like 2)
- BLM (BLM RecQ like helicase)
- BRCA1 (BRCA1 DNA repair associated)
- CHD1L (chromodomain helicase DNA binding protein 1 like)
- CHD2 (chromodomain helicase DNA binding protein 2)
- CHD4 (chromodomain helicase DNA binding protein 4)
- CHD5 (chromodomain helicase DNA binding protein 5)
- DDX27 (DEAD-box helicase 27)
- DDX3X (DEAD-box helicase 3 X-linked)
- DDX42 (DEAD-box helicase 42)
- DDX52 (DExD-box helicase 52)
- EIF4A3 (eukaryotic translation initiation factor 4A3)
- EP400 (E1A binding protein p400)
- ERCC6L2 (ERCC excision repair 6 like 2)
- GRB2 (growth factor receptor bound protein 2)
- INO80 (INO80 complex ATPase subunit)
- MAGOH (mago homolog, exon junction complex subunit)
- PDCD4 (programmed cell death 4)
- PKM (pyruvate kinase M1/2)
- RAD54B (RAD54 homolog B)
- SMARCA4 (SWI/SNF related BAF chromatin remodeling complex subunit ATPase 4)
- SMARCA5 (SNF2 related chromatin remodeling ATPase 5)
- SMARCAD1 (SNF2 related chromatin remodeling ATPase with DExD box 1)
- SMARCAL1 (SNF2 related chromatin remodeling annealing helicase 1)
- SRC (SRC proto-oncogene, non-receptor tyrosine kinase)
- TK1 (thymidine kinase 1)
- VCP (valosin containing protein)
- YWHAG (tyrosine 3-monooxygenase/tryptophan 5-monooxygenase activation protein gamma)
- YWHAQ (tyrosine 3-monooxygenase/tryptophan 5-monooxygenase activation protein theta)
- YWHAZ (tyrosine 3-monooxygenase/tryptophan 5-monooxygenase activation protein zeta)
- ZRANB3 (zinc finger RANBP2-type containing 3)
